Organism: Homo sapiens
Source: Enrichr library lncHUB lncRNA Co-Expression
Set type: genes whose expression correlates most with the named gene across public RNA-seq samples
Resource: https://amp.pharm.mssm.edu/lnchub/

Genes (100):
- KRT17 (keratin 17)
- PRRG4 (proline rich and Gla domain 4)
- SDC1 (syndecan 1)
- SIK1B
- SACK1A (scaffolding CK1 anchoring protein A)
- ITGB4 (integrin subunit beta 4)
- SFN (stratifin)
- IPPK (inositol-pentakisphosphate 2-kinase)
- CDKN2B (cyclin dependent kinase inhibitor 2B)
- PKP3 (plakophilin 3)
- BICD2 (BICD cargo adaptor 2)
- RHOD (ras homolog family member D)
- MAFK (MAF bZIP transcription factor K)
- LYLDT1 (lysosomal-lipid droplet tether 1)
- SLC16A14 (solute carrier family 16 member 14)
- HES2 (hes family bHLH transcription factor 2)
- HCAR2 (hydroxycarboxylic acid receptor 2)
- TRIM59 (tripartite motif containing 59)
- ANXA8L1 (annexin A8 like 1)
- IL20RB (interleukin 20 receptor subunit beta)
- LYPD3 (LY6/PLAUR domain containing 3)
- COL7A1 (collagen type VII alpha 1 chain)
- ADGRF4 (adhesion G protein-coupled receptor F4)
- HTATIP2 (HIV-1 Tat interactive protein 2)
- MAPK6 (mitogen-activated protein kinase 6)
- S1PR5 (sphingosine-1-phosphate receptor 5)
- NECTIN1 (nectin cell adhesion molecule 1)
- MYO19 (myosin XIX)
- FAT2 (FAT atypical cadherin 2)
- EPHX3 (epoxide hydrolase 3)
- LY6K (lymphocyte antigen 6 family member K)
- CRYBG2 (crystallin beta-gamma domain containing 2)
- NECTIN4 (nectin cell adhesion molecule 4)
- CARD14 (caspase recruitment domain family member 14)
- HROB (homologous recombination factor with OB-fold)
- TENT4A (terminal nucleotidyltransferase 4A)
- DUSP7 (dual specificity phosphatase 7)
- RXRA (retinoid X receptor alpha)
- LY6D (lymphocyte antigen 6 family member D)
- PPP1R13L (protein phosphatase 1 regulatory subunit 13 like)
- MICALL1 (MICAL like 1)
- F11R (F11 receptor)
- PERP (p53 apoptosis effector related to PMP22)
- SACK1G (scaffolding CK1 anchoring protein G)
- PTP4A1 (protein tyrosine phosphatase 4A1)
- DCST1 (DC-STAMP domain containing 1)
- ALG1L1P (ALG1 like 1, pseudogene)
- GJB5 (gap junction protein beta 5)
- TMEM184A (transmembrane protein 184A)
- DSG3 (desmoglein 3)
- ANXA8 (annexin A8)
- EFNA1 (ephrin A1)
- SACK1H (scaffolding CK1 anchoring protein H)
- PITX1 (paired like homeodomain 1)
- WDR53 (WD repeat domain 53)
- PPP4R1 (protein phosphatase 4 regulatory subunit 1)
- TK1 (thymidine kinase 1)
- FABP5 (fatty acid binding protein 5)
- SERPINB5 (serpin family B member 5)
- S100A11 (S100 calcium binding protein A11)
- BCL2L10 (BCL2 like 10)
- DQX1 (DEAQ-box RNA dependent ATPase 1)
- CENPP (centromere protein P)
- AVPI1 (arginine vasopressin induced 1)
- GJB3 (gap junction protein beta 3)
- PKP1 (plakophilin 1)
- PEDS1 (plasmanylethanolamine desaturase 1)
- KRT5 (keratin 5)
- RFC4 (replication factor C subunit 4)
- MOCOS (molybdenum cofactor sulfurase)
- RUMY3 (RUMY family member 3)
- IRF6 (interferon regulatory factor 6)
- LAMB3 (laminin subunit beta 3)
- CPS1 (carbamoyl-phosphate synthase 1)
- SIK1 (salt inducible kinase 1)
- DSC3 (desmocollin 3)
- FANCE (FA complementation group E)
- GPR87 (G protein-coupled receptor 87)
- DENND2C (DENN domain containing 2C)
- SMC1B (structural maintenance of chromosomes 1B)
- PAK6 (p21 (RAC1) activated kinase 6)
- SEMA4B (semaphorin 4B)
- BUB1B-PAK6 (BUB1B-PAK6 readthrough)
- TTC39C (tetratricopeptide repeat domain 39C)
- TRIM29 (tripartite motif containing 29)
- TYMP (thymidine phosphorylase)
- S100A14 (S100 calcium binding protein A14)
- AOPEP (aminopeptidase O (putative))
- RHOV (ras homolog family member V)
- GPR157 (G protein-coupled receptor 157)
- GSDMC (gasdermin C)
- INAVA (innate immunity activator)
- ESRP2 (epithelial splicing regulatory protein 2)
- FABP12 (fatty acid binding protein 12)
- KYNU (kynureninase)
- S100A16 (S100 calcium binding protein A16)
- GNA15 (G protein subunit alpha 15)
- REEP4 (receptor accessory protein 4)
- LAD1 (ladinin 1)
- ARPC5L (actin related protein 2/3 complex subunit 5 like)

Gene list: LINC00319
